Organism: Homo sapiens
Source: miEAA, NPInter mature

microRNAs (41):
hsa-miR-1208 hsa-miR-1251-5p hsa-miR-126-3p hsa-miR-137-3p hsa-miR-142-3p hsa-miR-155-3p hsa-miR-1911-3p hsa-miR-200a-3p hsa-miR-200b-3p hsa-miR-200c-3p hsa-miR-218-1-3p hsa-miR-26b-3p hsa-miR-302a-3p hsa-miR-302b-3p hsa-miR-302c-3p hsa-miR-302d-3p hsa-miR-302e hsa-miR-3169 hsa-miR-331-3p hsa-miR-372-3p hsa-miR-373-3p hsa-miR-409-5p hsa-miR-4255 hsa-miR-4263 hsa-miR-4269
hsa-miR-4317 hsa-miR-455-3p hsa-miR-466 hsa-miR-519a-3p hsa-miR-519b-3p hsa-miR-519c-3p hsa-miR-520a-3p hsa-miR-520b-3p hsa-miR-520c-3p hsa-miR-520d-3p hsa-miR-520e-3p hsa-miR-520f-3p hsa-miR-532-3p hsa-miR-550a-3p hsa-miR-595 hsa-miR-656-3p

microRNA set: C9orf72
